Organism: Caenorhabditis elegans
Source: WormEnrichr library GO Biological Process 2018
Set type: genes annotated to a Gene Ontology biological process

Genes (26):
ubc-18, F52C6.3, ubq-2, rps-27A, rpn-10, npl-4.2, tli-1, ubc-7, npl-4.1, ned-8, rpn-13, ubc-8, unc-11, zif-1, rpn-9, rpn-6.2, ubq-1, ubc-14, rpn-3, csn-3, uba-1, rpt-1, ubc-3, rpn-6.1, let-70,
lin-23

Gene list: modification-dependent protein catabolic process (GO:0019941)
